# cellular response to antibiotic

Organism: Xenopus laevis
Source: Gene Ontology annotations
Aspect: biological process
Evidence codes: ISS sequence or structural similarity

Any process that results in a change in state or activity of a cell (in terms of movement, secretion, enzyme production, gene expression, etc.) as a result of an antibiotic stimulus. An antibiotic is a chemical substance produced by a microorganism which has the capacity to inhibit the growth of or to kill other microorganisms.

Genes annotated directly (2):
- crip1.L (cysteine-rich protein 1 (intestinal) L homeolog): acts upstream of or within, ISS
- crip1.S (cysteine-rich protein 1 (intestinal) S homeolog): acts upstream of or within, ISS

Identifier: GO:0071236
Parent terms: is a response to antibiotic; is a cellular response to chemical stimulus
